organ or tissue specific immune response
Homo sapiens, Gene Ontology annotations

An immune response taking place in an organ or tissues such as the liver, brain, mucosa, or nervous system tissues.

Identifier: GO:0002251
Synonyms: immune response in organ or tissue
Parent terms: is a immune response
Child terms with annotated genes: hepatic immune response (2); mucosal immune response (44)
Aspect: biological process
Evidence codes: IGI genetic interaction

Genes annotated directly (1):
- CR1 (complement C3b/C4b receptor 1 (Knops blood group)): acts upstream of or within, IGI with MGI:MGI:88385 (has input MGI:MGI:88385) PMID:20702729

Further genes annotated to more specific terms (46):
- APOA4 (apolipoprotein A4)
- BPIFB1 (BPI fold containing family B member 1)
- CAMP (cathelicidin antimicrobial peptide)
- CD160 (CD160 molecule)
- CLDN2 (claudin 2)
- DEFA1 (defensin alpha 1)
- DEFA3 (defensin alpha 3)
- DEFB1 (defensin beta 1)
- FAU (FAU ubiquitin like and ribosomal protein S30 fusion)
- FFAR2 (free fatty acid receptor 2)
- FFAR3 (free fatty acid receptor 3)
- GP2 (glycoprotein 2)
- H2BC10 (H2B clustered histone 10)
- H2BC11 (H2B clustered histone 11)
- H2BC12 (H2B clustered histone 12)
- H2BC12L (H2B clustered histone 12 like)
- H2BC13 (H2B clustered histone 13)
- H2BC14 (H2B clustered histone 14)
- H2BC15 (H2B clustered histone 15)
- H2BC17 (H2B clustered histone 17)
- H2BC18 (H2B clustered histone 18)
- H2BC19P (H2B clustered histone 19, pseudogene)
- H2BC20P (H2B clustered histone 20, pseudogene)
- H2BC21 (H2B clustered histone 21)
- H2BC26 (H2B clustered histone 26)
- H2BC3 (H2B clustered histone 3)
- H2BC5 (H2B clustered histone 5)
- H2BC9 (H2B clustered histone 9)
- IFNL2 (interferon lambda 2)
- IFNLR1 (interferon lambda receptor 1)
- IL6 (interleukin 6)
- IL6R (interleukin 6 receptor)
- LTF (lactotransferrin)
- NOS2 (nitric oxide synthase 2)
- OTUD7B (OTU deubiquitinase 7B)
- PIGR (polymeric immunoglobulin receptor)
- PLA2G1B (phospholipase A2 group IB)
- PRDM16 (PR/SET domain 16)
- RAB17 (RAB17, member RAS oncogene family)
- RNASE2 (ribonuclease A family member 2)
- RNASE3 (ribonuclease A family member 3)
- RORC (RAR related orphan receptor C)
- RPL39 (ribosomal protein L39)
- SFTPD (surfactant protein D)
- ZBTB16 (zinc finger and BTB domain containing 16)
- ZBTB46 (zinc finger and BTB domain containing 46)
